PITPNC1 (Homo sapiens): relations recorded in MSigDB transcription factor motif sets

PITPNC1 has its expression controlled by AHR; ATF3; CBFA2T2; CBFA2T3; CREB1; ETS2; FOXF2; FOXO1; FOXO4; GTF3A; HIF1A; HNF4A; JUN; LEF1; LHX3; MAZ; NFE2L2; NKX2-1; PAX4; PITX2; RUNX1; SPZ1; STAT4; STAT6; TP53.
PITPNC1 has its expression controlled by VSX1; ZNF384.